thymic epithelium
Danio rerio, Alliance of Genome Resources curated wild-type expression

Epithelium within the thymus where lymphocytes mature.  Cells of the thymic epithelium have cytoplasm that appear devoid of most membrane bound organelles but contain bundles of cytoplasmic filaments, and frequent desmosomes occur between these epithelial cells. There are also secretory epithelial cells that contain a  heterogeneous population of electron-dense, cytoplasmic granules and a well developed Golgi complex.   Epithelial cysts are present after 3 weeks.

Identifier: ZFA:0005779
Parent terms: is a anatomical entity; is a epithelium; part of thymus
Aspect: zebrafish anatomy

Genes expressed here (2):
- ccl25a (C-C motif chemokine ligand 25a): (Larval:Day 4, RNA in situ) PMID:27827822
- foxn1 (forkhead box N1): (Larval:Day 4, RNA in situ) PMID:25416946; (Larval:Day 4, RNA in situ) PMID:26624285; 9 more
